Organism: Candidozyma auris
Source: Gene Ontology annotations
Aspect: biological process
Evidence codes: IEA electronic annotation

Genes annotated directly: acts upstream of or within, IEA (11):
B9J08_004720, B9J08_000307, B9J08_000100, B9J08_000857, B9J08_001868, B9J08_000017, B9J08_002070, B9J08_001034, B9J08_005422, B9J08_004558, CJI97_004731

Further genes annotated to more specific terms (20):
B9J08_000108, B9J08_000542, B9J08_000979, B9J08_001580, B9J08_002848, B9J08_003504, CJI97_000024, CJI97_000105, CJI97_000307, CJI97_000505, CJI97_000544, CJI97_000875, CJI97_001054, CJI97_002529, CJI97_002904, CJI97_003691, CJI97_004640, CJI97_004718, CJI97_004894, CJI97_005505

GO term: dephosphorylation
The process of removing one or more phosphoric (ester or anhydride) residues from a molecule.
Identifier: GO:0016311
Parent terms: is a phosphate-containing compound metabolic process
Child terms with annotated genes: protein dephosphorylation (23); phospholipid dephosphorylation (3); polynucleotide 5' dephosphorylation (1)
